negative regulation of osteoblast proliferation
Mus musculus, Gene Ontology annotations

Any process that stops, prevents or reduces the rate or extent of osteoblast proliferation.

Identifier: GO:0033689
Synonyms: down regulation of osteoblast proliferation; down-regulation of osteoblast proliferation; downregulation of osteoblast proliferation
Parent terms: is a negative regulation of cell population proliferation; is a regulation of osteoblast proliferation
Regulates: negatively regulates osteoblast proliferation
Aspect: biological process
Evidence codes: IEA electronic annotation; IMP mutant phenotype; ISO sequence orthology; ISS sequence or structural similarity

Genes annotated directly (11):
- Plxnb1 (plexin B1): involved in, IMP PMID:22019888
- Eif2ak2 (eukaryotic translation initiation factor 2-alpha kinase 2): involved in, ISS; IEA; ISO
- Smad3 (SMAD family member 3): involved in, IMP PMID:21035443
- Bcl2 (B cell leukemia/lymphoma 2): acts upstream of or within, IMP (negatively regulates osteoblast proliferation) PMID:10193316
- Gdpd2 (glycerophosphodiester phosphodiesterase domain containing 2): involved in, IMP PMID:19596859
- Mn1 (Mn1 proto-oncogene, transcriptional regulator): involved in, IEA; ISO
- Ahr (aryl-hydrocarbon receptor): involved in, ISO
- Nell1 (NEL-like 1): involved in, ISS; IEA; ISO
- Grem1 (gremlin 1, DAN family BMP antagonist): involved in, IEA; ISO
- Sfrp1 (secreted frizzled-related protein 1): acts upstream of or within, IMP PMID:14976225 | involved in, IEA; ISO
- Atraid (all-trans retinoic acid induced differentiation factor): involved in, ISS; IEA; ISO
